phosphopyruvate hydratase complex
Xenopus tropicalis, Gene Ontology annotations

A multimeric enzyme complex, usually a dimer or an octamer, that catalyzes the conversion of 2-phospho-D-glycerate to phosphoenolpyruvate and water.

Identifier: GO:0000015
Synonyms: enolase complex
Parent terms: is a catalytic complex; part of cytosol
Aspect: cellular component
Evidence codes: IBA biological aspect of ancestor; IEA electronic annotation

Genes annotated directly (3):
- eno1 (enolase 1): part of, IEA; IBA
- eno3 (enolase 3 (beta, muscle)): part of, IEA; IBA
- eno4 (enolase 4): part of, IEA
